Organism: Mus musculus
Source: Mouse Genome Informatics, Mammalian Phenotype annotations of single-gene genotypes

Genes whose perturbation gives this phenotype (3):
- Cftr (CF transmembrane conductance regulator): Cftr<tm1Unc>/Cftr<tm1Unc> PMID:8605891; Cftr<tm3Hgu>/Cftr<tm3Hgu> PMID:8605891
- Nedd4l (neural precursor cell expressed, developmentally down-regulated gene 4-like): Nedd4l<tm1.2Blyg>/Nedd4l<tm1.2Blyg> PMID:18524855
- Scnn1g (sodium channel, nonvoltage-gated 1 gamma): Scnn1g<tm1Bhk>/Scnn1g<tm1Bhk> PMID:9788978

Phenotype: decreased intestinal epithelial sodium ion transmembrane transport
decrease in the directed movement of a sodium ions from one side of the intestinal epithelial cell membrane to the other
Identifier: MP:0014206
Parent terms: is a abnormal intestinal epithelial sodium ion transmembrane transport
